GO term: hematopoietic stem cell migration to bone marrow
Species: Homo sapiens
Database: Gene Ontology annotations
Description: The orderly movement of a hematopoietic stem cell into the bone marrow, and its subsequent positioning within defined functional compartments in that microenvironment. A hematopoietic stem cell is a cell from which all cells of the lymphoid and myeloid lineages develop, including blood cells and cells of the immune system.
Identifier: GO:0097241
Synonyms: hemopoietic stem cell migration to bone marrow
Parent terms: is a hematopoietic stem cell migration
Aspect: biological process
Evidence codes: IDA direct assay; IEA electronic annotation; IMP mutant phenotype; TAS traceable author statement

Genes annotated directly (4):
- GAS6 (growth arrest specific 6): involved in, IDA PMID:19922767
- JAM3 (junctional adhesion molecule 3): involved in, IMP PMID:24357068; IEA
- GPLD1 (glycosylphosphatidylinositol specific phospholipase D1): involved in, TAS PMID:17368745
- JAM2 (junctional adhesion molecule 2): involved in, IMP PMID:24357068; IEA
